Organism: Homo sapiens
Source: DisGeNET, all sources
Class: Neoplastic Process

Score 0.1 to 0.3 (1):
KMT2A

Score below 0.1, mostly text-mined (69):
- FANCB (FA complementation group B)
- KAT6A (lysine acetyltransferase 6A)
- DNMT3A (DNA methyltransferase 3 alpha)
- ETS1 (ETS proto-oncogene 1, transcription factor)
- FLT3 (fms related receptor tyrosine kinase 3)
- NME1 (NME/NM23 nucleoside diphosphate kinase 1)
- CAB39L (calcium binding protein 39 like)
- ACR (acrosin)
- AMFR (autocrine motility factor receptor)
- APOA1 (apolipoprotein A1)
- CASP1 (caspase 1)
- CD36 (CD36 molecule (CD36 blood group))
- CIRBP (cold inducible RNA binding protein)
- CREBBP (CREB binding lysine acetyltransferase)
- CSF3 (colony stimulating factor 3)
- EP300 (EP300 lysine acetyltransferase)
- FABP4 (fatty acid binding protein 4)
- HLA-A (major histocompatibility complex, class I, A)
- IL6 (interleukin 6)
- CXCL8 (C-X-C motif chemokine ligand 8)
- ITGAM (integrin subunit alpha M)
- ITGB2 (integrin subunit beta 2)
- JARID2 (jumonji and AT-rich interaction domain containing 2)
- MLLT3 (MLLT3 super elongation complex subunit)
- MLLT6 (MLLT6, PHD finger containing)
- MYO1F (myosin IF)
- MYH11 (myosin heavy chain 11)
- NONO (non-POU domain containing octamer binding)
- NPM1 (nucleophosmin 1)
- NUP98 (nucleoporin 98 and 96 precursor)
- PIK3CA (phosphatidylinositol-4,5-bisphosphate 3-kinase catalytic subunit alpha)
- PIK3CB (phosphatidylinositol-4,5-bisphosphate 3-kinase catalytic subunit beta)
- PIK3CD (phosphatidylinositol-4,5-bisphosphate 3-kinase catalytic subunit delta)
- PIK3CG (phosphatidylinositol-4,5-bisphosphate 3-kinase catalytic subunit gamma)
- PLA2G4A (phospholipase A2 group IVA)
- PLG (plasminogen)
- PPARG (peroxisome proliferator activated receptor gamma)
- PRKAA1 (protein kinase AMP-activated catalytic subunit alpha 1)
- PRKAA2 (protein kinase AMP-activated catalytic subunit alpha 2)
- PRKAB1 (protein kinase AMP-activated non-catalytic subunit beta 1)
- RARA (retinoic acid receptor alpha)
- RELA (RELA proto-oncogene, NF-kB subunit)
- RORA (RAR related orphan receptor A)
- CX3CL1 (C-X3-C motif chemokine ligand 1)
- SYT1 (synaptotagmin 1)
- TFRC (transferrin receptor)
- TOP1 (DNA topoisomerase I)
- TXN (thioredoxin)
- VCAM1 (vascular cell adhesion molecule 1)
- VDR (vitamin D receptor)
- ELL (elongation factor for RNA polymerase II)
- ABI1 (abl interactor 1)
- SEPTIN9 (septin 9)
- ARHGAP26 (Rho GTPase activating protein 26)
- SEPTIN6 (septin 6)
- ERVW-1 (endogenous retrovirus group W member 1, envelope)
- GORASP1 (golgi reassembly stacking protein 1)
- WNK1 (WNK lysine deficient protein kinase 1)
- PHF6 (PHD finger protein 6)
- SYVN1 (synoviolin 1)
- DERL3 (derlin 3)
- SIRPA (signal regulatory protein alpha)
- MALAT1 (metastasis associated lung adenocarcinoma transcript 1)
- MIRLET7B (microRNA let-7b)
- MIR132 (microRNA 132)
- MIR146A (microRNA 146a)
- MIR155 (microRNA 155)
- MIR21 (microRNA 21)
- ALL1 (Leukemia, acute lymphocytic, susceptibility to, 1)

Disease: Childhood Acute Monocytic Leukemia
UMLS: C0279646
